Set: TG(22:1(13Z)/o-18:0/20:3n6)
Species: Homo sapiens
Database: Harmonizome dataset HMDB Metabolites of Enzymes
Link: http://www.hmdb.ca/metabolites/HMDB51906
Set type: metabolite
Association: protein-metabolite associations by manual literature curation
Measurement: association by literature curation

Genes (34):
APOA1, APOA4, APOA5, APOB, APOC3, APOE, CD36, CEL, CES1, CETP, CPT1A, CPT1B, CPT2, DGAT1, DGAT2, LIPA, LIPC, LIPE, LIPF, LIPG, LPL, MGLL, MOGAT1, MOGAT2, MOGAT3,
MTTP, P4HB, PLB1, PNLIP, PNLIPRP1, PNLIPRP2, PNPLA3, PNPLA4, SLC27A1
